retinitis pigmentosa 9
Homo sapiens, Rat Genome Database disease ontology annotations

A retinitis pigmentosa that has material basis in mutation in the RP9 gene on chromosome 7p14.

Identifier: DOID:0110387
Synonyms: RP9; RP9-RELATED CONDITION
Parent terms: is a autosomal dominant disease; is a retinitis pigmentosa
Evidence codes: EXP inferred from experiment; IAGP association of genotype and phenotype

Genes annotated directly (1):
- RP9 (RP9 pre-mRNA splicing factor): EXP from CTD; IAGP from ClinVar; IAGP from OMIM; 3 more
